EZHIP (Homo sapiens): relations recorded in curated interaction databases

EZHIP interacts with CUL7 (BioGRID) [PMID 31343991]; ENKD1 (IntAct/BioGRID) [PMID 32296183]; EZH2 (BioGRID) [PMID 31281901]; H3C1 (IntAct/BioGRID) [PMID 29568061]; H3C10 (IntAct/BioGRID) [PMID 29568061]; H3C11 (IntAct/BioGRID) [PMID 29568061]; H3C12 (IntAct/BioGRID) [PMID 29568061]; H3C2 (IntAct/BioGRID) [PMID 29568061]; H3C3 (IntAct/BioGRID) [PMID 29568061]; H3C4 (IntAct/BioGRID) [PMID 29568061]; H3C6 (IntAct/BioGRID) [PMID 29568061]; H3C7 (IntAct/BioGRID) [PMID 29568061]; H3C8 (IntAct/BioGRID) [PMID 29568061]; HSPA1A (BioGRID) [PMID 32687490]; HSPA1B (BioGRID) [PMID 32687490]; HSPA7 (BioGRID) [PMID 32687490]; MYC (BioGRID) [PMID 36424410]; MYO10 (BioGRID) [PMID 36861887]; SCNM1 (IntAct/BioGRID) [PMID 32296183]; SUZ12 (BioGRID) [PMID 31281901]; TP53BP1 (IntAct/BioGRID) [PMID 29656893]; TRAF4 (IntAct/BioGRID) [PMID 32296183]; TRIM41 (IntAct/BioGRID) [PMID 32296183]; WWP2 (BioGRID) [PMID 31048545]; ZNF417 (IntAct/BioGRID) [PMID 32296183].